Organism: Xenopus laevis
Source: Gene Ontology annotations
Aspect: biological process
Evidence codes: IEA electronic annotation; ISS sequence or structural similarity

Genes annotated directly (1):
- anp32a.L (acidic nuclear phosphoprotein 32 family member A L homeolog): acts upstream of or within, ISS

Genes annotated directly: acts upstream of or within, IEA (17):
nup155.L nup160.L nup35.L nup35.S nup58.L nup58.S nup88.L nup88.S nutf2.L nxt2.L ran.L ran.S ranbp1.L ranbp1.S xpo7.L xpo7.S xpot.S

Further genes annotated to more specific terms (58):
- alyref.L (Aly/REF export factor L homeolog)
- eif4e1b.S (eukaryotic translation initiation factor 4E family member 1B S homeolog)
- eny2.L (enhancer of yellow 2 homolog L homeolog)
- eny2.S (enhancer of yellow 2 homolog S homeolog)
- fgf9.S (fibroblast growth factor 9 S homeolog)
- fmr1.L (fragile X messenger ribonucleoprotein 1 L homeolog)
- fmr1.S (fragile X messenger ribonucleoprotein 1 S homeolog)
- fyttd1.S (forty-two-three domain containing 1 S homeolog)
- hikeshi.L (heat shock protein nuclear import factor hikeshi L homeolog)
- ipo13.L (importin 13 L homeolog)
- ipo13.S (importin 13 S homeolog)
- ipo4.L (importin 4 L homeolog)
- ipo5.L (importin 5 L homeolog)
- ipo5.S (importin 5 S homeolog)
- ipo7.L (importin 7 L homeolog)
- kpna1.L (karyopherin alpha 1 L homeolog)
- kpna1.S (karyopherin alpha 1 S homeolog)
- kpna2.L (karyopherin alpha-2 subunit like L homeolog)
- kpna2.S (karyopherin alpha-2 subunit like S homeolog)
- kpna3.L (karyopherin alpha 3 (importin alpha 4) L homeolog)
- kpna3.S (karyopherin alpha 3 (importin alpha 4) S homeolog)
- kpna4.L (karyopherin alpha 4 (importin alpha 3) L homeolog)
- kpna4.S (karyopherin alpha 4 (importin alpha 3) S homeolog)
- kpna6.L (karyopherin alpha 6 (importin alpha 7) L homeolog)
- kpna6.S (karyopherin alpha 6 (importin alpha 7) S homeolog)
- kpna7.L (karyopherin alpha 7 (importin alpha 8) L homeolog)
- kpna7.S (karyopherin alpha 7 (importin alpha 8) S homeolog)
- kpnb1.S (karyopherin (importin) beta 1 S homeolog)
- lzts2.L (leucine zipper, putative tumor suppressor 2 L homeolog)
- lzts2.S (leucine zipper, putative tumor suppressor 2 S homeolog)
- ncbp1.L (nuclear cap binding protein subunit 1 L homeolog)
- ncbp1.S (nuclear cap binding protein subunit 1 S homeolog)
- ncbp2.L (nuclear cap binding protein subunit 2 L homeolog)
- nup214.L (nucleoporin 214 L homeolog)
- nxf1.L (nuclear RNA export factor 1 L homeolog)
- nxf1.S (nuclear RNA export factor 1 S homeolog)
- phax.L (phosphorylated adaptor for RNA export L homeolog)
- phax.S (phosphorylated adaptor for RNA export S homeolog)
- rita1.L (RBPJ interacting and tubulin associated 1 L homeolog)
- rita1.S (RBPJ interacting and tubulin associated 1 S homeolog)
- sdad1.S (SDA1 domain containing 1 S homeolog)
- sem1.S (SEM1 26S proteasome subunit S homeolog)
- snupn.L (snurportin 1 L homeolog)
- thoc2.L (THO complex 2 L homeolog)
- thoc2.S (THO complex 2 S homeolog)
- thoc3.L (THO complex 3 L homeolog)
- tnpo1.L (transportin 1 L homeolog)
- tnpo1.S (transportin 1 S homeolog)
- tnpo2.L (transportin 2 L homeolog)
- tnpo2.S (transportin 2 S homeolog)
- tnpo3.L (transportin 3 L homeolog)
- tnpo3.S (transportin 3 S homeolog)
- tpr.S (translocated promoter region, nuclear basket protein S homeolog)
- xpo1.L (exportin 1 L homeolog)
- xpo1.S (exportin 1 S homeolog)
- xpo5.S (exportin 5 S homeolog)
- xpo6.L (exportin 6 L homeolog)
- xpo6.S (exportin 6 S homeolog)

GO term: nucleocytoplasmic transport
The directed movement of molecules between the nucleus and the cytoplasm.
Identifier: GO:0006913
Parent terms: is a nuclear transport
Child terms with annotated genes: nuclear export (35); import into nucleus (32)
